Midomafetamine
Homo sapiens, Probes & Drugs

Targets (21):
- ADRA2A (adrenoceptor alpha 2A): biochemical pActivity 5.6
- ADRA2B (adrenoceptor alpha 2B): biochemical pActivity 5.75
- ADRA2C (adrenoceptor alpha 2C): biochemical pActivity 5.91
- CACNA1C (calcium voltage-gated channel subunit alpha1 C): biochemical pActivity 5.92
- CACNA2D1 (calcium voltage-gated channel auxiliary subunit alpha2delta 1): biochemical pActivity 5.92
- CHRM3 (cholinergic receptor muscarinic 3): biochemical pActivity 5.73
- CHRM4 (cholinergic receptor muscarinic 4): biochemical pActivity 5.08
- CHRM5 (cholinergic receptor muscarinic 5): biochemical pActivity 5.2
- CHRNA4 (cholinergic receptor nicotinic alpha 4 subunit): biochemical pActivity 5.18
- CHRNB2 (cholinergic receptor nicotinic beta 2 subunit): biochemical pActivity 5.18
- CYP2D6 (cytochrome P450 family 2 subfamily D member 6 (gene/pseudogene)): biochemical pActivity 4.76
- HRH1 (histamine receptor H1): biochemical pActivity 5.67
- HTR2A (5-hydroxytryptamine receptor 2A): agonist; biochemical pActivity 4.9
- HTR2B (5-hydroxytryptamine receptor 2B): agonist; biochemical pActivity 6.05
- HTR2C (5-hydroxytryptamine receptor 2C): agonist; biochemical pActivity 6.92
- NISCH (nischarin): biochemical pActivity 6.66
- SLC18A2 (solute carrier family 18 member A2): inhibitor
- SLC6A2 (solute carrier family 6 member 2): negative modulator; biochemical pActivity 6.39; cellular pActivity 6.0
- SLC6A3 (solute carrier family 6 member 3): negative modulator, releasing agent; biochemical pActivity 5.84; cellular pActivity 6.0; drug target
- SLC6A4 (solute carrier family 6 member 4): negative modulator; biochemical pActivity 6.37; cellular pActivity 6.0
- TAAR1 (trace amine associated receptor 1): cellular pActivity 5.77
